Organism: Schizosaccharomyces pombe
Source: Gene Ontology annotations
Aspect: molecular function
Evidence codes: IBA biological aspect of ancestor; IEA electronic annotation; ISM sequence model; ISS sequence or structural similarity; NAS non-traceable author statement

Genes annotated directly (8):
- SPOM_SPAC1002.07C: enables, IBA; IEA
- SPOM_SPAC18B11.03C: enables, IBA
- cwf24 (zf-C3HC4 domain-containing and GCN5-like protein cwf24): enables, ISM
- SPOM_SPBC1271.07C: enables, ISM
- nat10: enables, IEA
- SPOM_SPAC9.02C: enables, IEA
- SPOM_SPBC577.03C: enables, IEA
- SPOM_SPCC550.08: enables, ISS

Complexes and other annotated entities (1):
- Elongator holoenzyme complex: enables, NAS PMID:22768388

Further genes annotated to more specific terms (15):
gcn5, aca1, eso1, rtt109, naa50, naa40, sfc9, naa20, gna1, mst2, naa10, mst1, hat1, naa30, taf1

GO term: N-acetyltransferase activity
Catalysis of the transfer of an acetyl group to a nitrogen atom on the acceptor molecule.
Identifier: GO:0008080
Parent terms: is a acetyltransferase activity
Child terms with annotated genes: aralkylamine N-acetyltransferase activity (1); diamine N-acetyltransferase activity (2); glucosamine 6-phosphate N-acetyltransferase activity (1); protein N-acetyltransferase activity (14); azetidine-2-carboxylic acid acetyltransferase activity (1); tRNA cytidine N4-acetyltransferase activity (1); mRNA cytidine N-acetyltransferase activity (1); 18S rRNA cytidine N-acetyltransferase activity (1)
